Set: abnormal facial motor nucleus morphology
Species: Mus musculus (genes given as human orthologs)
Database: Harmonizome dataset MPO Gene-Phenotype Associations
Description: any structural anomaly of the group of motor neurons residing in the pons that innervate the muscles of facial expression (Mammalian Phenotype Ontology, MP_0000909)
Link: http://www.informatics.jax.org/searches/Phat.cgi?id=MP:0000909
Set type: phenotype
Association: gene-phenotype associations from phenotyping studies of knockout mice
Measurement: association by various assays depending on phenotype

Genes (14):
- CLCF1 (cardiotrophin like cytokine factor 1)
- VEGFA (vascular endothelial growth factor A)
- BCL2 (BCL2 apoptosis regulator)
- CASP2 (caspase 2)
- NRP1 (neuropilin 1)
- PHOX2B (paired like homeobox 2B)
- NMNAT2 (nicotinamide nucleotide adenylyltransferase 2)
- HOXB2 (homeobox B2)
- NTRK2 (neurotrophic receptor tyrosine kinase 2)
- CNTFR (ciliary neurotrophic factor receptor)
- BAX (BCL2 associated X, apoptosis regulator)
- HOXA1 (homeobox A1)
- HOXA2 (homeobox A2)
- HOXB1 (homeobox B1)
